# protein deglycosylation (GO:0006517)

Organism: Mus musculus
Source: miEAA, GO Annotations indirect mature

microRNAs (42):
mmu-miR-665-3p, mmu-miR-290a-5p, mmu-miR-3090-3p, mmu-miR-30b-5p, mmu-miR-3089-5p, mmu-miR-340-5p, mmu-miR-804, mmu-miR-599, mmu-miR-466n-5p, mmu-miR-30d-5p, mmu-miR-466l-5p, mmu-miR-30c-5p, mmu-miR-30a-5p, mmu-miR-10b-5p, mmu-miR-30e-5p, mmu-miR-466k, mmu-miR-1970, mmu-miR-706, mmu-miR-466d-5p, mmu-miR-363-5p, mmu-miR-181a-5p, mmu-miR-669n, mmu-miR-292a-5p, mmu-miR-5135, mmu-miR-3059-5p,
mmu-miR-139-5p, mmu-miR-410-3p, mmu-miR-1199-5p, mmu-miR-339-5p, mmu-miR-10a-5p, mmu-miR-876-5p, mmu-miR-709, mmu-miR-344d-3p, mmu-miR-344e-3p, mmu-miR-759, mmu-miR-592-5p, mmu-miR-298-5p, mmu-miR-15a-5p, mmu-miR-384-5p, mmu-miR-466i-5p, mmu-miR-3082-5p, mmu-miR-1195
